GO term: regulation of lipid storage
Species: Caenorhabditis elegans
Database: Gene Ontology annotations
Description: Any process that modulates the rate, frequency or extent of lipid storage. Lipid storage is the accumulation and maintenance in cells or tissues of lipids, compounds soluble in organic solvents but insoluble or sparingly soluble in aqueous solvents. Lipid reserves can be accumulated during early developmental stages for mobilization and utilization at later stages of development.
Identifier: GO:0010883
Parent terms: is a regulation of cellular process
Regulates: regulates lipid storage
Child terms with annotated genes: positive regulation of lipid storage (5); negative regulation of lipid storage (5)
Aspect: biological process
Evidence codes: IEA electronic annotation; IGI genetic interaction; IMP mutant phenotype

Genes annotated directly (9):
- B0041.5 (Solute carrier family 35 member F5): involved in, IMP PMID:21980510
- daf-16 (Forkhead box protein O): involved in, IGI with daf-2 PMID:21531333; IEA
- daf-2 (Insulin-like receptor subunit beta;Protein kinase domain-containing protein;receptor protein-tyrosine kinase): involved in, IGI with daf-16, prmt-1 PMID:21531333
- F54C9.7 (uncharacterized protein): involved in, IMP PMID:21980510
- ltah-1.2 (Peptidase M1 leukotriene A4 hydrolase/aminopeptidase C-terminal domain-containing protein): involved in, IMP PMID:21980510
- mif-3 (MIF-like protein mif-3): involved in, IMP PMID:21980510
- nspg-6 (DUF19 domain-containing protein): involved in, IMP PMID:21980510
- pptr-1 (Serine/threonine-protein phosphatase 2A regulatory subunit pptr-1): involved in, IGI with daf-2 PMID:19249087
- prmt-1 (Protein arginine N-methyltransferase 1): involved in, IGI with daf-2 PMID:21531333

Further genes annotated to more specific terms (9):
daf-22 dhs-28 mgl-1 mgl-3 sams-1 sbp-1 tmem-135 tpp-2 zfh-2
